cellular processes: abnormal
Candida albicans SC5314, Candida Genome Database phenotype annotations

Processes occurring at the cellular level.

Genes whose perturbation gives this phenotype (1):
- YSF3: repressible, homozygous diploid, classical genetics, defective RNA splicing, measured as intron retention under repressive conditions PMID:41105619
